# RKN-soft tissue

Organism: Homo sapiens
Source: Enrichr library Achilles fitness
Set type: genes whose shRNA knockdown changes the fitness of a cancer cell line more than in other lines
Resource: http://www.broadinstitute.org/achilles

Fitness increased (231):
EGFEM1P, MC3R, TNFRSF9, RAB33A, DEPP1, PPM1B, SPN, GIMAP4, MED28, RPS25, ABCB7, ERI1, RAB29, MRI1, RBM15, SLC26A6, BCHE, ALAS1, RNF39, LOC256880, ZHX3, UGT2B15, TIGAR, ZG16, L1TD1,
HNF4G, LOC100294362, MECR, MYL12A, C2orf15, HNRNPA1, SEC24C, LOC100131257, CCNC, RTL10, ATAD3C, LOC440700, MAP3K8, UTP14C, SSRP1, RPAP1, SUZ12, TMEM14A, LINC00102, CYB561, SKA2, RSAD1, XIST, TIPE3, DHX33,
BEND2, CUL1, IMPG2, PABIR3, TIPE1, MED20, RNPEP, ABCC11, HSPA9, PRXL2A, ALDH3B1, TRIM17, AP2M1, LOC100129518, ATP5MF-PTCD1, EIF2B1, PTCD1, SNRPB, ZNF227, KPNA3, STK17A, AGFG1, HSCB, INE2, GTF2H5,
TUBGCP4, RUBCN, TCTN1, LOC389834, FAM177A1, ZNF204P, ARF5, SRSF1, ZFP90, LLPH, RUNDC1, UTP23, DCAF16, SLC35E1, CEACAM3, ADORA2A-AS1, PRSS30P, WDR82, IFNL2, CSE1L, EPCIP, AURKB, WNT9B, CRCP, C1orf167,
ULBP1, ZNF137P, TRIM33, NELFE, LOC100506499, EGR2, PTPN14, PPM1D, ZNF829, PAX9, RPL6, PHC3, YARS2, TTPA, RAB6B, GAK, RNF212, IQCC, AP3M1, IPO9, ZBTB8A, HUNK, PDP2, HCFC2, PRR11,
ATP2C1, DMC1, ARNT, RBM26-AS1, RAB27A, RAB3B, HNRNPK, KRT1, DGKE, PLXNA3, KCNJ2, HACD3, RPL5, MYCN, DEGS1, COA8, PHLPP1, BOLA3-DT, STON2, PARVA, NAA16, DGKQ, TRAF3IP2, KMT2C, HMGB1,
GPX5, LIN28A, NAIP, AP2S1, C6orf132, RICTOR, DNAH5, SMU1, SOS1, LOC283299, PPARD, BTN2A3P, DEFB4A, CHRNA5, SLC14A1, BAZ1A, QPRT, RASGEF1C, SRP19, MCOLN2, ARSD, ELMOD1, OR2L13, KRT13, UQCRQ,
GAREM2, HNRNPA1L2, ERLIN2, TAS2R45, ANKRD20A9P, SEPTIN14, ZFP14, DEFB4B, NEDD8, ARL16, RBBP5, FGF17, RFPL1S, MCMDC2, ZNF44, MICOS10, TMEM33, LOC729732, SF3B3, COQ10B, RTRAF, CYP20A1, LIMD1, DNAJB13, LOC440704,
ZNF561, TRAF3, SNHG29, FAM20A, ARHGEF39, SCIN, CCDC198, TSIX, DTWD2, GNB4, LOC100507079, CAMKK2, IFNL3, RGL4, INPP4B, ZNF136, PSMA7, SRSF10, TFRC, BRWD1, ABRAXAS1, AKR1B10, CA5B, EPS8, KLHL27,
CDK9, CPN1, SGSM1, LOC285819, P2RX7, HNRNPA1P10

Fitness decreased (94):
- LILRA2 (leukocyte immunoglobulin like receptor A2)
- IRF2BP1 (interferon regulatory factor 2 binding protein 1)
- COX8A (cytochrome c oxidase subunit 8A)
- OR2T1 (olfactory receptor family 2 subfamily T member 1)
- ELAVL1 (ELAV like RNA binding protein 1)
- ITGB4 (integrin subunit beta 4)
- NOCT (nocturnin)
- CHST14 (carbohydrate sulfotransferase 14)
- RNASEH2A (ribonuclease H2 subunit A)
- GPX4 (glutathione peroxidase 4)
- CLIP1 (CAP-Gly domain containing linker protein 1)
- IL1R1 (interleukin 1 receptor type 1)
- POLR1C (RNA polymerase I and III subunit C)
- AP4S1 (adaptor related protein complex 4 subunit sigma 1)
- SGCB (sarcoglycan beta)
- PSMB3 (proteasome 20S subunit beta 3)
- KRAS (KRas proto-oncogene, GTPase)
- CTNNB1 (catenin beta 1)
- REG1B (regenerating family member 1 beta)
- LOC390705 (protein phosphatase 2 regulatory subunit B''beta pseudogene)
- FOXK2 (forkhead box K2)
- PARP12 (poly(ADP-ribose) polymerase family member 12)
- USP40 (ubiquitin specific peptidase 40)
- DDX18 (DEAD-box helicase 18)
- DCSTAMP (dendrocyte expressed seven transmembrane protein)
- H2AC20 (H2A clustered histone 20)
- ZNF496 (zinc finger protein 496)
- TSC22D4 (TSC22 domain family member 4)
- COG2 (component of oligomeric golgi complex 2)
- H2AC18 (H2A clustered histone 18)
- CELSR1 (cadherin EGF LAG seven-pass G-type receptor 1)
- PPP2R3B (protein phosphatase 2 regulatory subunit B''beta)
- SLC6A9 (solute carrier family 6 member 9)
- OLIG3 (oligodendrocyte transcription factor 3)
- CNGB3 (cyclic nucleotide gated channel subunit beta 3)
- PCDHGB3 (protocadherin gamma subfamily B, 3)
- LOC647208 (protein phosphatase 2 regulatory subunit B''beta pseudogene)
- CSF1 (colony stimulating factor 1)
- L3MBTL4 (L3MBTL histone methyl-lysine binding protein 4)
- DCLK3 (doublecortin like kinase 3)
- MEST (mesoderm specific transcript)
- PSMC4 (proteasome 26S subunit, ATPase 4)
- ADGRD2 (adhesion G protein-coupled receptor D2)
- SLC26A2 (solute carrier family 26 member 2)
- PLCD3 (phospholipase C delta 3)
- ZNF571 (zinc finger protein 571)
- MORC3 (MORC family CW-type zinc finger 3)
- CAND1 (cullin associated and neddylation dissociated 1)
- FNTA (farnesyltransferase, CAAX box, subunit alpha)
- AGPAT2 (1-acylglycerol-3-phosphate O-acyltransferase 2)
- C14orf39 (chromosome 14 open reading frame 39)
- ALDH1A1 (aldehyde dehydrogenase 1 family member A1)
- ITGA4 (integrin subunit alpha 4)
- NPTN (neuroplastin)
- GRIK3 (glutamate ionotropic receptor kainate type subunit 3)
- H1-10 (H1.10 linker histone)
- RAB31 (RAB31, member RAS oncogene family)
- MTRR (5-methyltetrahydrofolate-homocysteine methyltransferase reductase)
- H2AC19 (H2A clustered histone 19)
- DAG1 (dystroglycan 1)
- ADORA1 (adenosine A1 receptor)
- ABLIM3 (actin binding LIM protein family member 3)
- PHKG1 (phosphorylase kinase catalytic subunit gamma 1)
- TEAD2 (TEA domain transcription factor 2)
- USPL1 (ubiquitin specific peptidase like 1)
- PTPRC (protein tyrosine phosphatase receptor type C)
- PSMD4 (proteasome 26S subunit ubiquitin receptor, non-ATPase 4)
- PRDM16 (PR/SET domain 16)
- FLNB (filamin B)
- CCR7 (C-C motif chemokine receptor 7)
- FAM120A (family with sequence similarity 120 member A)
- PRKN (parkin RBR E3 ubiquitin protein ligase)
- H2AC13 (H2A clustered histone 13)
- CX3CL1 (C-X3-C motif chemokine ligand 1)
- KARS1 (lysyl-tRNA synthetase 1)
- SLC25A12 (solute carrier family 25 member 12)
- KIF1B (kinesin family member 1B)
- PTGER1 (prostaglandin E receptor 1)
- EGLN1 (egl-9 family hypoxia inducible factor 1)
- IGFBP5 (insulin like growth factor binding protein 5)
- GTPBP3 (GTP binding protein 3, mitochondrial)
- ASMTL (acetylserotonin O-methyltransferase like)
- MLC1 (modulator of VRAC current 1)
- TRRAP (transformation/transcription domain associated protein)
- GPX1 (glutathione peroxidase 1)
- PMM1 (phosphomannomutase 1)
- SKAP1 (src kinase associated phosphoprotein 1)
- RAB43 (RAB43, member RAS oncogene family)
- ADGRF5 (adhesion G protein-coupled receptor F5)
- POU4F3 (POU class 4 homeobox 3)
- HAUS1 (HAUS augmin like complex subunit 1)
- ETNK1 (ethanolamine kinase 1)
- CLASRP (CLK4 associating serine/arginine rich protein)
- PIK3CD (phosphatidylinositol-4,5-bisphosphate 3-kinase catalytic subunit delta)
